Organism: Mus musculus
Source: TransmiR v3, ChIP-seq

Level 1: binding at a predicted promoter (27):
- mmu-mir-101c
- mmu-mir-106b
- mmu-mir-1894
- mmu-mir-1945
- mmu-mir-1947
- mmu-mir-1970b
- mmu-mir-21a
- mmu-mir-25
- mmu-mir-3057
- mmu-mir-339
- mmu-mir-3535
- mmu-mir-5135
- mmu-mir-5136
- mmu-mir-5623
- mmu-mir-688
- mmu-mir-6910
- mmu-mir-6926
- mmu-mir-6930
- mmu-mir-704
- mmu-mir-7067
- mmu-mir-707
- mmu-mir-7082
- mmu-mir-719
- mmu-mir-7227
- mmu-mir-7658
- mmu-mir-7669
- mmu-mir-93

Level 2: binding at a promoter supported by high-throughput data (40):
- mmu-mir-6904
- mmu-mir-20a
- mmu-mir-101b
- mmu-mir-18a
- mmu-mir-3062
- mmu-mir-17
- mmu-mir-7118
- mmu-mir-19a
- mmu-mir-8092
- mmu-mir-7038
- mmu-mir-3084-2
- mmu-mir-6979
- mmu-mir-7674
- mmu-mir-7650
- mmu-mir-1960
- mmu-mir-5121
- mmu-mir-7661
- mmu-mir-345
- mmu-mir-1191a
- mmu-mir-19b-1
- mmu-mir-7a-1
- mmu-mir-6516
- mmu-mir-3068
- mmu-mir-6984
- mmu-mir-320
- mmu-mir-1949
- mmu-mir-6912
- mmu-mir-5619
- mmu-mir-1950
- mmu-mir-92a-1
- mmu-mir-5046
- mmu-mir-3063
- mmu-mir-6967-2
- mmu-mir-7069
- mmu-mir-7219
- mmu-mir-6911
- mmu-mir-3098
- mmu-mir-7079
- mmu-mir-693
- mmu-mir-3066

Transcription factor: Minute (minute imprinted gene in the Igf2 region)
